Eristicophis macmahoni: curated Gene Ontology annotations
Source: UniProt-GOA
Evidence codes: EXP inferred from experiment

L-amino-acid oxidase activity (molecular function, GO:0001716)
- P0C2D3 (L-amino-acid oxidase): enables, EXP PMID:11368308

extracellular region (cellular component, GO:0005576)
- P81743 (Disintegrin EMF10B): located in, EXP PMID:1494485; located in, EXP PMID:10529205
- P0C6S4 (Disintegrin eristostatin): located in, EXP PMID:8042985
- P22826 (Disintegrin eristicophin): located in, EXP PMID:2033037
- P24541 (Kunitz-type serine protease inhibitor): located in, EXP PMID:1743283
- P0C2D3: located in, EXP PMID:11368308
